Transcription factor: ZNF850 (zinc finger protein 850)
Species: Homo sapiens
Database: ChEA3 tissue library, osteoblast
Content: genes co-expressed with the factor in samples of this tissue

Co-expressed genes (300):
SLC16A10, MCF2L2, HNRNPA1P54, MTFMT, CHRNA7, OLA1P3, EPPIN, SLC11A1, C12orf60, RNFT2, CFAP221, SLFN12L, ASB3, MYLK3, IKZF3, KIR3DX1, SLC14A2, SCIMP, RP11-169L17.3, SSTR2, IYD, NOPCHAP1, ZBTB8B, NCKAP1L, ITGAX,
TNFRSF9, HTN3, IGHVII-20-3, PTPN7, GRAMD4P3, KLB, NUGGC, MOGAT3, KLRD1, TVP23A, PPP5D1P, RPS6KA5, VWA5B1, CYP4F8, SAG, LIN28A, CASP16P, HYKK, WDR43, REDIC1, CYP1A2, ORC4, MACC1, TCF23, MGAT4C,
NIBAN3, TOGARAM2, OPHN1, WDPCP, FUT1, NPFFR1, MTRFR, RP11-10O17.1, NDUFV3, NWD1, SLC35E3, ADGRF1, ZNF101, CFAP92, ABHD12B, RP11-153M7.3, FAM221A, RNF125, ADGRV1, ZNF891, MYO15A, SLC27A5, ABHD1, SLC24A4, GUSBP3,
RPL21P122, HLA-DQA1, POU2AF1, FRK, CCDC122, XKR4, USHBP1, CABP4, MUC5B, SACK1F, ZC3H11D, LAIR1, TCEANC2, SLC3A1, CA5A, CCR4, AC073065.3, AP4S1, KIAA2012, IGHVII-30-43, HP, RP11-849H4.2, CNDP1, BCL2L14, CTC-281F24.3,
SPN, NECTIN4-AS1, AGBL1, CACNG8, LCK, CYB5R4, PYHIN1, CEACAM22P, AL023806.1, ATP10B, SIDT1, ALG14, NOS1, SLC9A4, CFAP107, AC110926.4, AL049794.1, RAB11FIP4, HCAR1, CFAP74, MTO1, GSTO2, ZNF774, ZNF383, ZNF835,
GDPGP1, ALDH1L1, MIPOL1, MORN3, ADIPOQ, KIAA1328, MEFV, RPAP2, TMEM212, GRIN2B, SLC5A5, TPH2, L2HGDH, BTNL9, MYO3B, RP11-111M22.2, DPY19L2P2, SIGLEC10, KLC3, CFAP54, SLC28A2, ANKLE1, RP11-307A17.2, IGSF6, ZNF26,
GPR82, FAM228B, RP11-719K4.7, RDH16, TTC7B, RP11-308D16.2, NSG1, RP11-188P8.3, TRAPPC2, HAMP, TRAK2, RP4-701O16.5, DCDC1, FAM135B, P2RX5-TAX1BP3, EPB41L4A, SULT1B1, ACBD7, LST1, RP5-1000K24.2, KLHL6, GFI1B, LRMDA, CFAP251, RP11-814E24.1,
MEIOC, STK33, HELB, CTB-134H23.3, HLA-V, CENPB, CYSLTR1, ZNF506, GADL1, NCMAP, HBG2, RP1-76C18.1, UPB1, CCDC30, KCNJ5, TRIM72, UNC80, RP11-153I24.5, PALM3, A2ML1, DUX4L19, AP005901.1, EIF4E1B, LINC02898, SPATA21,
ZNF19, DNAAF1, RP11-566K19.12, AL354828.2, GDF11, TMEM182, FCAR, TMEM45B, YWHAQP5, CYP3A5, PCDH11Y, BMS1P17, KPNA5, ADGRD2, RP11-483E23.2, GALR1, FUT2, MROH7, ZSWIM9, DOCK8, CCDC125, RP11-216M21.1, GCNT3, PLEKHA4, FAM153A,
FAM241A, GBP4, ZNF483, CIMIP5, GNRHR2, C22orf46P, NET1, CYP4F11, TVP23C, H2BC26, CD84, RP11-2I17.1, STUM, PDE6A, IBA57, ADGRG2, IL12RB1, ASTN2, CSF2RA, PNLIPRP1, RP11-221H10.1, CYP4B1, RBM47, KRT18P1, AL645728.1,
ZC3H12D, RASGRP3, ZIK1P1, C1orf115, TMPRSS3, APOBEC3A, REL, PABIR3, CRX, RASSF3, SACK1A, ARL5C, RASEF, IFT54, ZNF519, ZSCAN5A, PRDM7, SH2D3A, C4orf36, GLIPR1L2, GNG4, RP11-398A8.1, HNRNPA1P40, ZNF556, NUDT16,
ZNF554, AC073657.1, GSG1L, IL40, TMEM266, GAB2, DNAH2, FAM74A4, KSR2, PGPEP1, CDH7, NANOG, RP11-231P20.2, MAS1, DCX, ASPHD1, ACKR2, TTC6, SCLT1, CACNA1D, SYTL1, SYNJ2BP, KCNG4, RBM22P2, PRSS40A
